Relations of Homo sapiens S100G in curated interaction databases, through Pathway Commons

S100G interacts with ATF2 (BIND) [PMID 15916964]; BAG3 (BioGRID) [PMID 23824909]; BID (BIND) [PMID 16122425, 16122426]; CEP20 (IntAct) [PMID 31837246]; MYH9 (IntAct) [PMID 31837246]; NSMF (IntAct) [PMID 32296183]; SLC8A1 (IntAct) [PMID 31837246]; TP53 (BIND) [PMID 15916964].